Organism: Homo sapiens
Source: Harmonizome dataset HMDB Metabolites of Enzymes
Set type: metabolite
Association: protein-metabolite associations by manual literature curation
Measurement: association by literature curation

Genes (34):
- APOA1 (apolipoprotein A1)
- APOB (apolipoprotein B)
- LIPF (lipase F, gastric type)
- CD36 (CD36 molecule (CD36 blood group))
- LIPC (lipase C, hepatic type)
- APOA5 (apolipoprotein A5)
- PLB1 (phospholipase B1)
- P4HB (prolyl 4-hydroxylase subunit beta)
- CPT1B (carnitine palmitoyltransferase 1B)
- MOGAT2 (monoacylglycerol O-acyltransferase 2)
- PNPLA3 (patatin like domain 3, 1-acylglycerol-3-phosphate O-acyltransferase)
- LIPA (lipase A, lysosomal acid type)
- LIPG (lipase G, endothelial type)
- MOGAT3 (monoacylglycerol O-acyltransferase 3)
- APOC3 (apolipoprotein C3)
- LIPE (lipase E, hormone sensitive type)
- CETP (cholesteryl ester transfer protein)
- CES1 (carboxylesterase 1)
- APOA4 (apolipoprotein A4)
- PNLIPRP2 (pancreatic lipase related protein 2 (gene/pseudogene))
- CPT2 (carnitine palmitoyltransferase 2)
- MTTP (microsomal triglyceride transfer protein)
- DGAT1 (diacylglycerol O-acyltransferase 1)
- MOGAT1 (monoacylglycerol O-acyltransferase 1)
- PNPLA4 (patatin like domain 4, phospholipase and triacylglycerol lipase)
- CPT1A (carnitine palmitoyltransferase 1A)
- LPL (lipoprotein lipase)
- APOE (apolipoprotein E)
- PNLIP (pancreatic lipase)
- DGAT2 (diacylglycerol O-acyltransferase 2)
- MGLL (monoglyceride lipase)
- SLC27A1 (solute carrier family 27 member 1)
- CEL (carboxyl ester lipase)
- PNLIPRP1 (pancreatic lipase related protein 1)

Set: TG(20:3n6/20:1(11Z)/22:2(13Z,16Z))
Link: http://www.hmdb.ca/metabolites/HMDB53787
